Organism: Homo sapiens
Source: Human Phenotype Ontology gene annotations

Genes with this phenotype in their diseases (1):
- MYL11 (myosin light chain 11): arthrogryposis, distal, type 1C (OMIM:619110, 4/15)

Phenotype: Limited head rotation
Reduced range of motion turning the head side to side.
Identifier: HP:0033357
Parent terms: is a Limitation of neck motion
